sodium:bicarbonate symporter activity
Caenorhabditis elegans, Gene Ontology annotations

Enables the transfer of a solute or solutes from one side of a membrane to the other according to the reaction: Na+(out) + HCO3-(out) = Na+(in) + HCO3-(in).

Identifier: GO:0008510
Synonyms: sodium:hydrogencarbonate symporter activity
Parent terms: is a solute:sodium symporter activity; is a monoatomic cation:bicarbonate symporter activity
Aspect: molecular function
Evidence codes: IBA biological aspect of ancestor

Genes annotated directly (1):
- abts-1 (Anion exchange protein): enables, IBA
